Organism: Homo sapiens
Source: Enrichr library ProteomicsDB 2020
Set type: proteins with high abundance in a cell line or tissue by mass spectrometry
Resource: https://www.proteomicsdb.org/

Genes (1104):
MOV10 ARL8A EIF2B3 CCNB2 TRIAP1 TOM1L2 MAP4K3 RAB12 FAM3C NUSAP1 PITPNB DPYSL3 PUM2 ATP5PF MTX2 CDC42BPB ARMCX3 NUCKS1 ID1 ARMCX2 DIAPH3 API5 HSP90AB4P TNPO1 ZNF483
AKAP8L CDK12 RAB17 SEPTIN10 LIPA ITSN1 MAGI1 NRBF2 PRKD2 TNS1 KLHL11 ITGB8 REST HSPA13 HELLS SLC25A17 SLC38A2 DCTN3 SACS WDR62 NADK MTPAP CDC42BPA IP6K1 WDR45B
PAPOLA OSGEPL1 PRR12 LAMA4 UBE3D DHPS MOB4 SMU1 NSUN2 NACC1 DCAKD GINS4 GOLPH3L COL18A1 ORC5 NRBP1 SMN2 HTD2 RER1 PYGM GNL1 LAMB2 GJA1 MACF1 CLTB
TOP3A TRIM23 LMCD1 THOC1 TARDBP HDGF RAPH1 CAV2 C3orf38 MAP2K7 BCAT1 COX20 PDP1 ATG9A IPO11 RANBP2 FBN1 PTPN14 RNF31 DPYSL4 GNA14 SMAD2 TMEM222 NT5C2 SREBF2
NOTCH1 FKBP9 NEU1 MRPS35 UBR4 ARRB2 SEPTIN2 STXBP1 CTSC SAV1 PCID2 SLC7A11 PHF6 TATDN1 GEMIN5 CAPRIN1 YES1 HERC4 RIPK2 SCD NAGK RBM47 SLC39A14 CTPS2 ARL8B
HERC2 GOLPH3 ITGB5 EPHB6 NSUN5 HNRNPAB CWF19L1 TNRC6C ARHGEF11 NSA2 USP7 DFFA PDGFRB GSTM2 CDC42EP1 ARVCF MTA1 AUP1 FBXO11 CRAT GTF3C4 QARS CNN1 EPG5 RYBP
NPLOC4 CBS ITGA5 INTS3 HABP4 MARK3 USP9X U2SURP RNF41 LAMC1 PIPOX PRKAR1B TSPYL1 CLCC1 TIMM10 LSM14B MSH2 INA FHL3 LRCH3 BAG2 YTHDF3 TPMT NLE1 UBA5
DCP1B TPP1 KPNA2 SLC2A3 GLDC DHX37 POLR2A ARMC9 LEO1 RILPL1 GRPEL2 PLEKHM2 CDC16 ACSS3 ABHD4 LONP1 ACAD10 TMEM87A EIF2S1 RBM25 EXOC7 CHMP1A PDP2 CHAC2 PHAX
MLLT11 TBC1D23 SRPK1 BUB1B LYST SLC29A1 MRPL14 CDC7 ESF1 PPP3R1 TMPPE NDUFB1 SMARCA1 COL6A3 PSMC2 RASAL2 MED30 MAPK3 POLR2I ARHGAP39 GMPR2 PSMD11 POLI SAP30BP JMJD1C
GSPT1 VSNL1 DNAJC11 IST1 FNBP1L LSM12 ADAM9 TIMMDC1 PTPN23 HASPIN LMBRD1 MAPK15 NUDT5 PRRC2A THOC2 GFPT1 NAA16 WIPI1 ZC3H7B SEMA4B ESCO2 KYAT3 UBQLN2 POLR2E RNF220
AASS TM9SF4 DTL IQSEC2 DFFB KIF1A MAP1A OCC1 PGM3 ENG LMAN2 ADD2 HEBP1 OBSL1 BCCIP GNG12 EPN3 PSMD6 S100A13 UBE2A BRD9 NDUFA8 PSPH SHPK WDR36
MYH10 FERMT2 CGNL1 NASP ALDH1L2 LYPLA1 UBLCP1 SMARCC1 RANBP3 DLGAP5 CA5B COPZ2 TBCEL RAB3A MID1 LZTFL1 RSF1 EIF4G2 AKAP1 KDM1A NPEPL1 SEPTIN11 TTC21B OCRL GRB10
DCAF16 KIF22 ZBTB2 RAB23 CCDC43 CALB1 NEK3 POLR3D DLGAP4 TCF25 DHX36 PNKP MIB1 STX2 ENPP1 TMBIM6 LLGL1 RNF126 SCOC GDPGP1 SKIC2 TNRC18 TSNAX DSG2 BRD8
TTC39C MINPP1 TJP1 SCRN1 ARHGEF16 XPO5 RNASEH2A THUMPD3 EPS15L1 PXDN GOLGA5 PCCA VPS54 ZNF277 ENDOG NOMO1 GBA1 STARD13 ARMCX1 CUTC DYNLT1 FCER1G C1orf198 SYNJ2BP NUP155
TPRKB UFSP2 MYLK MT-ATP6 FAAP100 HLTF GRN EDRF1 AK1 SELENOM CACNG6 NANS EIF3L KPNA6 ARHGAP5 SIRAL1 LIN28B NDUFA5 SETD2 VAMP4 ATP6V0A2 LTA4H TRAPPC11 TRERF1 YY1
ATPAF1 CECR2 SARM1 BTBD2 NUP85 CFL2 TMED7 PARG SALL2 FAM76B VAMP5 CDC42EP2 QTRT1 SMARCAD1 NUP50 CSPP1 RDH13 EPHA1 RAP1A MAU2 CRCP AGO2 HDAC3 COG8 KIAA1143
EMC6 STK11 POLR3H CACNA2D1 MAP2K6 SKIC8 ATP6V0A1 SLC38A10 MAPK14 NUP160 DAZAP1 MOXD1 CD59 COL1A1 HAGH STAT2 DNAJC21 SRI PIK3C2A WLS KATNAL1 MVP PCF11 TMEM33 PYCR2
TCEA1 ECT2 ZNF574 ARHGAP8 POMP RRAS2 RPP25L EXOG KIF2C CHEK2 FBXO30 BABAM1 WDFY1 MPDZ MKLN1 SELENOF ATP6V1C1 PRPS1 DDAH1 ZNF451 COL6A2 B3GLCT GOLGA4 AP1G2 SUMF1
DIMT1 ERLIN2 MDN1 DESI1 TAOK2 VAC14 CABP7 ORC4 RFX1 CDC20 EXOSC9 POGLUT1 SNX21 UGGT2 RAB2B ATP1B3 DYNC1I2 NOL11 AKAP12 USP28 GNAI1 FCGRT ERGIC1 FGF2 EFR3A
DSCC1 SF3B1 MAVS WTAP CIT POLR2L OPA1 UBXN1 ATXN10 BZW2 AP2S1 RMI2 LYAR USP40 FBLIM1 WDR7 ALPL CDK9 NUDCD2 GRSF1 SPIN1 TAOK1 MT2A ARAP3 ENSA
TACC3 GNL2 NAGA RELL1 SNCG AHDC1 MAP1B CKAP2 QKI YIPF3 LLPH PLK1 HIBADH ANLN CENPK MANSC1 TMEM9 IQGAP1 SORBS2 ANAPC5 CKAP5 EIF2AK4 DOCK1 FDFT1 PNPLA6
APLP2 CHPF SMYD3 SLC12A4 RIF1 AK6 FARP1 RAB3B UTP3 LCK VAT1L AIF1L MXRA7 CCDC47 SFRP1 C6orf120 XPO7 CREBBP CLINT1 GEMIN8 SMS CASK THAP12 PEA15 GTF3C1
NRAS KIN MED19 NDUFB11 TTC1 MRPL28 ATP8B3 CRKL VPS39 ATP2B4 STAU1 IMPA1 TXNDC15 PWP1 MYEF2 ACAP2 TMX4 ROMO1 DNAJC10 SNX14 LARP6 NOTCH2 ZYX RMND5A MAGED2
PINX1 LSG1 AP2B1 RPAP1 TSR2 KEAP1 TOM1 IRGQ GINS2 CRTAP SLC5A6 MORC3 EML4 ARSB MCFD2 COG5 SH2B1 MRPL55 SLC5A3 FNDC3B RAB11FIP5 MME DICER1 SAMD4B GPX4
CTSV FXR1 CD151 THOC6 NECAP1 TDRKH MSMO1 RPA3 CDV3 LETMD1 ATF7IP ROR1 SMARCD2 DLG1 POLA1 ELP1 IL6ST WDSUB1 EIF2B2 PHLPP1 NMT1 PLBD2 TAGLN YIPF5 LRP1
DIDO1 SUGP1 IRF2BP1 CORO2A NCK1 TUBGCP2 NAE1 BCOR MYOF FLYWCH2 URGCP CPNE3 NOTCH3 DDX52 IPO5 FSD1 TOR2A GLUL PKN1 ANKRD17 MTRR IGFBP3 AIMP1 DNAJB5 PSAP
VKORC1L1 ANPEP PNO1 RARS2 CDK18 ATG4B POLR1A NEMF RANGAP1 GTF2IRD1 SEPHS2 ERCC4 PRIM2 ANAPC2 PLD3 COPS4 PRNP SRSF5 NAA35 PPM1B TERF1 SLC12A9 CXADR DCTN5 TSEN15
SIRT5 SPAG9 GSPT2 OSBPL9 ZSCAN10 LUC7L EIF3H RALBP1 IFT27 KIFBP RND3 EXOC1 SNX12 GALNT7 COQ5 COL1A2 HYCC1 UBE2Z TTI1 DPM3 SNAP23 TBC1D8 FSTL1 UBE2O NISCH
MED18 IGF2BP3 PAK1 ECPAS B4GALT4 RNF13 DHFR PUDP DAPK1 GLG1 GINS1 CEBPZ PIK3R4 SLC9A1 STAM THOP1 PLIN2 MRPL50 ITM2C HDGFL3 NFU1 ATG2A PAFAH1B1 ZRANB2 PALD1
PTBP2 FAP KCNK1 SERPINB2 ORC2 KDELR1 CBFA2T2 RNF214 ADAT1 STRN4 PRSS23 OCLN GLA PDRG1 MSH6 DDX56 ABHD10 LARP1B MTR TMED5 CLNS1A RBM15B FADS1 MAPK7 LIG1
DDX27 VPS33A LIG3 GATB NSUN6 POLR3G AKT1 TDP2 FLVCR1 CCDC88A GGA1 UBE2D3 CTBP2 NLN NEK7 OXA1L FANCG TPRG1L AQR PPP1CB ZC3H13 L1TD1 SENP6 PPT2 MRPL38
RPP40 UTP20 TEX10 TMEM126A MT-ND4 CIP2A PRKAB2 PLXNA3 GRHL2 LEPROT GLOD4 MIS18A THOC3 LMTK2 DHRS1 PDCD11 CGN PHF12 CD276 FGD4 GFPT2 MFN2 DHX29 POU5F1 UBE2T
PODXL NUFIP2 COX17 ZNF24 PLEKHA5 SRBD1 CAMSAP2 RAB3D DKC1 BIRC5 TGOLN2 PDCD10 RFC3 GOLIM4 PMPCA CTSL PHF21A KDM5B ALG11 NME4 MRPS25 INTS11 WAC HSDL1 ZHX2
BECN1 OS9 LATS1 WFS1 ZNF532 SIK2 DHX57 IVNS1ABP TTC17 ECHDC1 PRKAB1 STRN3 GMPPA LUZP1 TXLNG TRMT1 SHQ1 PRP4K EIF3M GNB4 POLR3A PSMC6 SELENOO PEX5 AP3M1
BRAP CCDC137 NUTF2 BCKDK TMEM147 RING1 AP2A1 EMC4 PLCD1 WIPF2 HNRNPH2 DCTD PAWR LAS1L KANK1 PLXNA2 SEPHS1 WNK1 MRPL11 POGZ BAIAP2L1 TBC1D4 SPCS3 TTK TSLIG3A
GPNMB GNPDA1 MPZL1 TMEM192 AP2A2 MTMR2 GTPBP4 MAN2A1 PIK3C3 HSPB6 CD46 PHLDB2 ETF1 PPP2CB CPD TIPIN WEE1 TAF6 ERBB2 PSMB7 COL12A1 ENY2 KRTCAP3 TBX3 HMGCS1
ARMC1 LAMP1 SMYD5 DDX17 PSMD14 CENPV DNMT3A RNF2 ATRN MYO1C CASZ1 PRRC2C MRPL53 C5orf15 MEST TBC1D2B FYCO1 ARHGAP35 DYNC1H1 FBLN1 NOL6 CUL4A PAIP2B PANX1 DCUN1D5
PKP2 HEATR5A POLR3C MTA3 SKA3 SCAF11 UTF1 CDK1 TXNDC12 RERE RAI14 CPVL HMMR BARD1 FAM169A CHD4 DCUN1D1 DPP4 DDX50 SH3GL1 EHD2 MPRIP NCKAP1 NUS1 SCFD2
DNAJA2 CAV1 RNF114 AKAP8 PLCB3 QRICH1 KNTC1 PNN AP3D1 CCDC61 MAK16 PRKAG1 STRBP EIF4A2 MRPS18C RSL24D1 XPO4 FHL2 RPF1 VAT1 EXTL2 ITM2B VGF MRPS31 DTNB
GTF3C2 REXO2 AIMP2 TLCD1 IWS1 ARFGEF1 MED10 RRP1B CLDN6 RIOK2 PCOLCE LGMN WDR6 SLC39A1 CBR3 TXNL1 CERCAM FAM91A1 MID1IP1 CD81 EIF3G NPTN L2HGDH TPCN1 ERC1
RPL28 HINT2 RCOR1 RFC1 RPS4Y1 KDM6A MMS19 EVI5 AAMP PPP4R1 SMPDL3B DTX2 PRKRA SLC27A1 POLR3E MFGE8 SIGIRR AP1M2 EIF4E TRIP6 ARHGAP12 UBE2H AFDN EXOC5 NDEL1
TRAFD1 KDM2B PARVA CAP2 UTRN MTCH1 WDR4 PPFIBP1 DYNC2H1 GULP1 OR1M1 USP11 PGM2L1 URI1 NIF3L1 GNL3 COMMD1 NOL9 ZFR TUBB2B CNOT12 SMC5 HDLBP KIF5C RGL2
DCPS NLRP2 L3MBTL3 LOXL2 PLD2 PLS3 EXOC6B ACAD11 EXOC4 ESRP1 ZNF281 PUS1 TRIM24 C12orf57 DPP8 TIMM50 ZC3H14 MAPKAPK3 C5orf22 P4HA2 RSRC2 TIAL1 SMARCA5 MRPL16 AMMECR1
NGLY1 CAND2 LOX TNS3 GPC4 TUBB2A NXN LRRC41 VPS41 RCN1 DDX18 PSMD3 PCYT1A KANK2 ANAPC1 AK4 CYFIP1 TIMELESS DCAF8 PPIC HGS NUP153 EPC1 CLK2 PI4KA
SAMD4A COPS6 HMGCR BTF3L4

Gene list: Embryonic stem hES H1 PDB:200035 4plex protein D-1
